Organism: Homo sapiens
Source: Human Phenotype Ontology gene annotations

Genes with this phenotype in their diseases (11):
- COL1A1 (collagen type I alpha 1 chain): osteogenesis imperfecta type 2 (OMIM:166210, 1/1)
- COL1A2 (collagen type I alpha 2 chain): osteogenesis imperfecta type 2 (OMIM:166210, 1/1)
- CREB3L1 (cAMP responsive element binding protein 3 like 1): osteogenesis imperfecta type 16 (OMIM:616229, 1/1)
- CRTAP (cartilage associated protein): osteogenesis imperfecta type 7 (OMIM:610682)
- LBR (lamin B receptor): Greenberg dysplasia (OMIM:215140, 3/3)
- PHEX (phosphate regulating endopeptidase X-linked): X-linked hypophosphatemia (ORPHA:89936, occasional)
- PPIB (peptidylprolyl isomerase B): osteogenesis imperfecta type 9 (OMIM:259440)
- SERPINH1 (serpin family H member 1): osteogenesis imperfecta type 10 (OMIM:613848, 1/1)
- TAPT1 (transmembrane anterior posterior transformation 1): complex lethal osteochondrodysplasia (OMIM:616897, 20/20)
- TNFRSF11A (TNF receptor superfamily member 11a): autosomal recessive osteopetrosis 7 (OMIM:612301, 1/8)
- TRIP11 (thyroid hormone receptor interactor 11): achondrogenesis type IA (OMIM:200600, 1/1); Achondrogenesis type 1A (ORPHA:93299, frequent)

Phenotype: Multiple rib fractures
More than one fracture of the ribs. Callus formation around multiple rib fractures can produce a row of multiple rounded expansions (beadlike prominences) giving the appearance of beaded ribs. Note that rachitic rosary would have one bead per rib (a swelling at the costochondral junction), while beaded ribs in the context of multiple rib fractures have multiple beads (fractures) along the same rib.
Identifier: HP:0006640
Parent terms: is a Abnormal rib morphology
